Organism: Homo sapiens
Source: GTRD 20.06 (part 11 of 11)
Method: at least one ChIP-seq meta-cluster of the factor in the promoter, -1000 to +100 bp from the transcription start site

Bound genes, continued:
CCNL2 ENSG00000226396 TGFBR1 ASS1 C16orf46-AS1 LINC02984 DIP2B ENTPD3-AS1 CCDC82 PAQR6 ENSG00000223721 AC009093.2 TMEM212 CD96 ENSG00000220925 ENSG00000253677 OGA MASP1 MAPK11 ENSG00000225026 JCHAIN ICAM2 RPS6KA2 SNF8 RNA5SP289
ENSG00000271266 ZNF74 LINC02945 ARHGAP40 CCT7P1 ENSG00000223723 POLR2M MIR3158-1 AMMECR1LP1 TRBV25OR9-2 CEP44 AC012435.3 ID4 CDX2 DDX31 RPS5P3 LINC00424 ENSG00000228167 VEZT GPR156 INSM2 SGPL1 ENSG00000234350 TRIM42 RN7SL273P
OSTM1 RRP9 HSPA1L ENSG00000268983 MAP2K5-DT MICU1 BRAT1 AC106052.1 HLA-DMA TNRC6B TTC39A POLE4P1 ZNF841 PCGF5 CHTF18 AL390860.1 TSHZ2 RBM14-RBM4 AC005224.1 RNA5SP139 PLA2G2A ENSG00000225990 CAGE1 GRASLND RPS7P1
ZNF177 TRIDDENT MPP4 PPARGC1A RIMS2 IHO1 AP003128.1 LOXL2-AS1 TMSB4XP3 ENSG00000249378 ABHD2 LINC02054 ARL9 SYTL2 ENSG00000280132 AC007546.1 LYAR SPRR1B ENSG00000249253 VIPAS39 FAM180A LIMS1-AS1 TRIM45 SLC1A2 ENSG00000244723
RNU7-59P ZNF611 KLHL28 PJA2 NOTCH2P1 SLC25A45 AC005005.4 CDC5L MKNK2 ENSG00000241661 ARL11 COX18 SBNO1 ENSG00000256282 AC113391.1 AC119396.1 COX6A1 MRPL30 ONECUT2 ENSG00000270437 RIGI ENSG00000214853 EIF4G1 HK3 POLR2D
QRICH2 COPRS MPG ZDHHC5 SLC27A3 DNPEP-AS1 LINC00506 NOP9 ENSG00000279197 ENSG00000218617 SLC36A4 CLPTM1L GAL3ST3 AC012254.3 NFIC ZNF551 GSKIP ENSG00000267905 ANAPC13 ENSG00000257582 RALBP1 MIR1286 ENSG00000279067 RFX3 C4orf51
MIR129-1 AC005280.1 ACE2 PRSS35 AIFM3 ENSG00000267047 MARCHF2 CRLF3 AC104170.2 ATP6V1C2 SPOCK1 COMT MYLK3 AL353803.5 MIR211 ZUP1 AC010547.2 AC108488.1 AC087286.4 AC121761.2 ENSG00000232104 PFKFB1 IFT74 ELAVL1 ITGB1BP1
MAP4 MIR125B2 LOC105376892 RPL7P49 SLC38A1 ZNF418 MDN1 CPZ LGI1 VTRNA1-1 PYGM SNORD2 ENSG00000230459 IFI44L DCBLD2 ENSG00000214009 TRPM8 SELENOTP2 OVCA2 ENSG00000260033 NCOA5 LIX1L AC067751.1 LPP-AS2 ENSG00000184414
MYO19 SLC25A34 SMTNL2 CRYBG1 ENSG00000267517 SRM TNS3 CDC50A ENSG00000224195 ENSG00000270919 DHX9 IL6R-AS1 ARMCX1 FBXO4 MCHR2-AS1 HADHA AL392172.1 LYNX1 PSMA7 ANXA8 U91324.1 MUC12 CCHCR1 ZNF263 CARS1
HLA-E ADGB DNAH1 ENSG00000225011 ENSG00000249673 GPHA2 TRIP10 SDSL LINC01108 ENSG00000259405 AP001178.2 H2BC5 SNORA62 ENSG00000266520 AC117394.2 DNER RNA5SP481 ITPKB LDLRAD4 AKAP13 PKMYT1 RNU6-991P ENSG00000279259 STX6 NKX3-2
CCNG2 ZNF429 GNA15 RNU6-1061P HECTD3 MTCL1 ENSG00000279415 FGGY POPDC2 LOC400627 CSTF2 PCDHA10 FRG1JP WDR1 ENSG00000267598 FANCD2 CCR7 CKS2 VGLL1 AC008537.4 DCAF10 SLC61A1 MIR4510 LOC105375743 HSPA13
CFLAR-AS1 EZR COX7C WDR70P1 MAGI1 AF111169.3 AL390066.1 RPL7AP74 RN7SL398P EHD4-AS1 GPRIN3 LOC101927769 METTL4 KDR DTX3 C9orf50 CTNND2 MCAT SYNGR3 ENSG00000249238 TSHZ1 LINC01276 ENSG00000243584 ENSG00000270966 ATP6V1D
AL139286.2 SORT1 WDR55 AC034102.7 ENSG00000259635 CDK12 TICAM1 WDR64 AL162591.2 MAPK1IP1L COA4 KCTD21-AS1 CLDN20 E2F5 ERO1B SPATA31F3 ENSG00000254692 NDP-AS1 OR6J1 SIX2 NRIP1 ENSG00000258552 EEF1B2P6 KIF20B IRF8
ADAMTSL4-AS2 PRSS55 CFAP97D1 GMPR2 CPSF2 MIR5687 MIR5091 MSX2 ENSG00000213184 CYP27B1 RRBP1 ENSG00000266960 LINC02932 ZDHHC14 AC025183.3 RNU6-119P ERP44 MEIOSIN FITM2 ENSG00000259910 TMEM39B CIDEA PGBD5 ENSG00000274397 ENSG00000256552
LOC105373390 ZNF354B AC005344.1 ENSG00000227634 SIGMAR1 IQCF3 ESAM-AS1 PDXDC2P FRMD6 ACAT1 ENSG00000187812 AC005789.1 ENSG00000181355 TENM4 AL591167.1 COG3 AL139287.1 IL15 LINC00520 ENSG00000274915 LCN8 SND1 PGGT1B TAX1BP3 SPECC1L
ACP1 GPR3 HNF1A ENSG00000235411 AC006435.1 HRH1 PCBP1-AS1 LOC644169 MTCH2 C17orf47 ENSG00000279225 TM9SF2 PPM1J LTK ZNF581 AL162399.1 PLEKHG3 ENSG00000273637 CLDN6 RLF ZNF326 IGFBP7 KRT8P9 PRKCH RNA5SP36
ADAMTS9 EIF4EP4 COL4A4 C8orf58 LBX2 AC010168.2 PNOC ENSG00000223908 LIG4 NAT1 ENSG00000253633 ORMDL1P1 SH2B3 TMEM230 CTNNA2 ENSG00000159216 JAK2 AC084117.1 ATF1 MPLKIP ENSG00000248493 ANKRD13A LINC01376 RN7SL302P SWAP70
RACK1 AC073530.1 ENSG00000223849 LINC00229 LOC124900339 MIR4300HG EMSY WIZ LCN10 KMO ABCA15P ENSG00000257989 ENSG00000230457 EXT1 SLIT2 ENSG00000214289 AFP MRFAP1L2 SLC15A5 WNT11 SESTD1 ORAI1 CEBPA-DT MYH9-DT MTND5P1
LOC101928475 ENSG00000203363 C19orf44 KEAP1 ENSG00000251572 MTND2P7 TMEM243 SNHG8 MTCYBP3 RNU6-304P OTOP3 CRADD PRL LOC107987142 ZDHHC6 RNU6-195P ACADM DRICH1 ALG1 RNF123 ENSG00000250222 ENSG00000230952 ENSG00000275201 GADD45G CCDC138
IDH3B PPP2R5E ENSG00000276923 C1orf232 AF038458.2 ENSG00000176222 ENSG00000234784 CNDP1 TOM1 EBF1 PHRF1 AC064836.3 WDR82 ADH1C CD55 CAMP EPS8L2 ANKRD66 CYP51A1-AS1 ENSG00000234886 ATP6V1B1-AS1 CPNE3 PRDM4 BOP1 AC012560.1
AC106028.2 TRAF3IP3 GUF1 SETD1A USHBP1 GRIN3B LY9 PAIP1P1 ENSG00000259474 HSD3B1 NHERF4 ENSG00000261453 RPL23AP18 C13orf46 AC004943.1 SNORA48 GDF5 RNF25 DENND3-AS1 RAB5C C11orf98 AC006946.2 ENSG00000262352 SLC3A1 OXLD1
AC009127.1 AWAT2 KIAA1614 SLC22A8 CDH23 TMEM238 CCNO-DT PIK3R5 LOC105374780 ENSG00000269054 AC106037.3 STAU2-AS1 POLM AL137060.3 AL139288.1 RNU6-29P GORAB HMGB3P29 BATF2 ENSG00000267002 LOC105374901 ZNF124 CEP350 NLRC3 BTRC
AL732314.6 TCEAL4 BDP1 ATP5MK CIB3 AGAP2 ENSG00000276675 ENSG00000224307 MKI67 AC092590.1 ZNF513 NDUFA8 GPR20 TSPAN3 CPT1C MBIP LAP3P1 KAT14 ENSG00000226419 ENSG00000259354 ACTG1 AP000240.1 ENSG00000245750 ITFG2 ENSG00000251279
PAIP2B ENSG00000255232 HSDL1 DCP1B ENSG00000233070 RNU6-882P NQO2 AL662844.3 LOC100422013 B4GALT7 SLC38A2-AS1 PHF11 AL359962.2 MRPL50P1 LINC01829 AC026358.1 BLACAT1 TRIM4 GJD4 ANXA13 AL359880.1 RPAIN WWP1 RNF32-DT LINC00589
ENSG00000255035 COL23A1 LOC107984851 COA5 ENSG00000278256 MBTD1 AC079015.1 VPS8 MFF TCEAL4P1 AP002840.1 ATP11A-AS1 CRACR2A CPNE2 RPS15AP24 TPPP3 ACTN1 KRT78 ATP13A1 ENSG00000230555 ZSCAN5A LINC03052 SPATA31G1 ENSG00000245112 AC011462.4
COPS5 FAM149A FOCAD ENSG00000258851 TGFBI ENSG00000270296 NKD2 SCARNA15 NANOGP6 PPP1R3B SLC23A2 ENSG00000268750 FAM76B VPS37A CYP7B1 SUSD2 LINC02114 ENSG00000260650 RNPC3 TLR5 GANAB LHX9 TRAPPC13P1 SERBP1 MIDN
AC009309.1 AGXT ZMAT3 PRKCZ-DT PTRH2 TEKT5 TFAP2B BCL9 LINC01012 ENSG00000258504 AC010163.1 ENSG00000283528 ANO3 ENSG00000277108 ENSG00000279988 ENSG00000259357 ZNF140 S100A5 AL162424.1 C21orf91 GAB3 NTM DGLUCY TPRG1-AS2 DENND2C
ENSG00000279265 GLRX5 MLH3 H2AC21 ENSG00000268163 LINC01393 CCDC18 AC084035.1 DRC3 UBE2D1 TRAJ43 MIR5691 ENSG00000263307 SSNA1 C5AR1 SMARCA2 ABRAXAS1 ENSG00000213205 ZNF671 NORAD SLC31A2 ENSG00000250603 FBXW5 AC004253.2 RPH3AL
ELOB ENSG00000245910 ENSG00000258668 LINC01988 AADACL3 TMEM65 ENSG00000233747 UGT2B28 ENSG00000225112 NUP210P1 GPR173 RANBP3 ETFRF1 CACUL1 RPL7P35 ENSG00000261884 ENSG00000227486 RTP1 LOC100288590 SLC5A8 ALS2 AC087276.2 KRT8P12 TNFRSF11A GDAP2
ZNF234 ENSG00000261732 POLR2L IL17C TRAPPC8 UBE2S APOBEC1 IDI2-AS1 TCF7L1 ELF3 GLRB CRYL1 RCHY1 RNU6-786P PIM3 MICAL2 ZBTB44 TTC16 ENSG00000223503 LINC01331 MEF2C-AS2 ENSG00000213785 VEGFC TP53I13 CCDC162P
ENSG00000271105 EWSAT1 ADAMTS2 RN7SL262P ENSG00000258230 ANKRD36C RNF217-AS1 MDS2 MIR6801 CCDC47 ZDHHC21 ENSG00000249283 ARHGAP19-SLIT1 ENSG00000244286 CIMAP2 MRPL20 LINC01228 FBLL1 AC098679.1 NUDCD2 KCNE3 RNVU1-19 NHLRC1 ENSG00000267583 ENSG00000231802
SNORD10 FAM13A SEC63 ZNF350 AC068888.2 FAM209A TRUB2 PKNOX1 FICD HSD17B13 RPS19 PDGFRA EMX1 ENSG00000278448 ENSG00000232354 ENSG00000272269 LHCGR RPS23P1 LIMA1 SNORA32 LCMT1-AS1 ENSG00000258754 MTND1P25 INPP5A HEXIM2
ENSG00000229409 RNPS1 PSMB3 RNF139-DT SNRPBP1 MIR3936HG ENSG00000260889 GM2A RPL35AP37 ZFAND2A RPL7 LINC01339 ABTB2 KLRG1 SHC4 SKA3 RNU6-531P MED15 GALNT3 MRPL22P1 NAT8 AP001160.3 GRK3-AS1 EXOC8 LINC02749
TRCG1P LINC01506 DENND2A ENSG00000235746 ENSG00000239659 VRTN IDI1 GRIPAP1 ADD3 CD163L1 TMED7 CIMIP2B ENSG00000261472 GEMIN2 ACVR2A ENSG00000224082 LMBR1 TRAJ42 SNORD107 FAT4 FRG1 ITGAD TNFRSF1A SLC8B1 RNF220
Z97192.3 LINC03007 MAGI2 CDS2 TMEM141 ENSG00000256073 AF240627.1 OR1D2 SLC6A3 PLXNA4 ENSG00000226445 LINC01350 RNA5SP231 ENSG00000258941 ENSG00000273252 ARFGEF1-DT LINC02453 RNVU1-27 FGF2 RPL22P7 ENSG00000227492 ENSG00000250658 PIPOX ENSG00000235121 NUDT22
TPK1 AC211476.2 RPS3P1 HEATR6 AC009120.4 NR2C1 NUTM1 AGGF1P8 HEPH SLC25A32 RNU6-180P ENSG00000233387 GALNT14 RN7SL600P TMEM253 ANKRD36BP2 AKNAD1 PTP4A2 EHD1 JDP2 SH2D3C CHEK1 AC115102.1 DOC2B TRNAU1AP
ID2-AS1 HOXA4 ENSG00000243696 SUPV3L1 ENSG00000228590 SNRPD2 TUBB2B ENSG00000215096 ENSG00000274409 RN7SKP270 DCTN3 ADA AC136475.4 SEZ6 LOC102723701 DNASE2B BICRA-AS2 AL109811.2 MAPRE2 BBS7 SIRAL1 AL392089.1 SMIM15P2 CHMP4A AF127577.3
UBA1 CNTD1 IGKV6D-41 ICE2 SNHG5 SLC16A1 AF287957.1 LINC01909 SLC67A2 EEF1B2 HNRNPR Z99572.1 LIG1 ENSG00000185031 ENSG00000226636 RTBDN-AS1 UCP3 STATH RASA2 PBDC1 FRMPD4 AC007557.3 ENSG00000280320 ENSG00000251131 ENSG00000280064
NT5DC2 GPATCH3 SETD9 MEGF11 ENSG00000265614 AC106706.1 LOC124903420 ENSG00000273179 FGF12 POU4F1 C15orf61 MEPE LARS2 SIRPB2 TCEA3 LINC02363 RIMKLA UBOX5-AS1 FUS TUBGCP6 C8orf82 DIP2C-AS1 RRM2 OR5BH1P AL354892.2
METAP1 LOC100652967 SPTSSA TIMP4 MT1A AC022146.2 LINC03070 ANXA2R-AS1 ENSG00000235013 PYCR3 ENSG00000228512 OR6C6 AC018761.2 ENSG00000237775 CD8A RNU1-19P ENSG00000265298 RNA5SP493 EPN3 ENSG00000223768 PRR13 DCK ZNF280A PNP PSMA3
LEO1 WDR45 PRRT4 ENSG00000165121 RUVBL1-AS1 NFATC1 AC023449.2 AGPS LYZL4 ACSL1 ENSG00000260219 ZFAND2B RAB18 ASGR2 NUP107 ROBO3 ENSG00000229106 AL353150.1 HEIH RPL8P2 RNU6-135P ENSG00000256566 ENSG00000278499 FAM114A1 RABL2A
OR4B2P MIR6868 AC016831.6 LSS NHEJ1 RCC1L ENSG00000267952 TRABD2B LOC101927495 ENSG00000272502 SLAIN1 SAMHD1 PRUNE1 ENSG00000234937 FAM110D CLTCL1 MUC6 ENSG00000215790 HPDL ENSG00000133961 RNF170 SPTLC1 MAP2K2 GGH ENSG00000236813
FAM225A COX10 AC007686.3 PIK3R2 SOS1 LINC03064 KRABD1 FN3KRP MDM2 CD4 KIF21A SLC18A1 RPL24P7 RNU6-790P RPL7AP47 RHBDL3 MIR613 STEAP3 LOC100506235 AC067817.1 ENSG00000233805 H2BC26 PPM1A ENSG00000271959 NOVA1-DT
ENSG00000232230 ROM1 ENSG00000223353 AC087362.2 SPIRE2 ENSG00000237460 ENSG00000180385 SNORA74B BTLA C4BPAP2 ENSG00000267110 TH MIR4703 NT5DC3 BCKDHA LINC02560 ADGRB1 ENSG00000228236 RN7SL399P AC005954.2 ENSG00000244513 GRB14 AP001604.1 CRBN RNU2-37P
AC108448.1 RNU6-239P ENSG00000224776 RPS27P26 LOXHD1 ATP5PD ENSG00000247570 GFOD1 ENSG00000229539 POU6F1 SLC66A1 ENSG00000279160 ENKD1 UEVLD AL139161.1 SNORD114-20 FAM240A ADAMTS5 ENSG00000270111 AC104564.4 AL162171.1 SLC6A2 THOC3 AP003059.1 SLC14A2
LRRN1 AC091173.1 AC122134.1 VILL C1QTNF1 ENSG00000244657 DDX49 ABHD13 PPP3CA-DT RNU6-532P HOXA13 MIR23A ZBED3 BET1L NPR2 NICOL1 SLC16A6 WDR4P1 ENO4 MMP24 SH2D4B SASH3 RNU6-701P AC131235.3 SYNRG
RPL17P36 LINC00174 KCNN1 PRR15 PRR29 ENSG00000255432 CTIF AL365356.3 EID1 EPC1-AS1 AL163953.1 IL1RAP PIM1 ENSG00000255163 FAM41C PAFAH1B2 ZNF781 AC137630.2 TBC1D10B KCNJ5-AS1 SCAMP1-AS1 PRADC1 ENSG00000260005 ENSG00000279007 RNY1P5
KCNG2 LOC100418723 ENSG00000234832 PDGFB ENSG00000179899 CATSPER4 TMEM52 IMPG1 ZNF880 HNRNPA1P34 ENSG00000279794 CARD19 EDEM1 BLCAP ENSG00000141979 ERBB4 COQ7-DT KRT10-AS1 ENSG00000225506 AC048382.6 ELN-AS1 PTGES2-DT AC015726.2 ZBTB16 ALG12
SULF1 GPLD1 ZNF529-AS1 HOXC8 ICAM3 AC128709.3 PIGA NLRP5 ENSG00000231150 RPL21P92 KLF15 ENSG00000270695 KIF1C ENSG00000282978 EPHB3 ABHD17C PAQR7 RNU6-572P ENSG00000274627 DRAXIN TRIP11 CACFD1 ENSG00000235148 ENSG00000278388 AP2A1
EPSTI1 LOC646804 ENSG00000174408 KCNS3 LINC00293 ENSG00000223509 ENSG00000233877 PTPA ENSG00000242915 SKA1 RIBC1 ABCC2 MED6 NR2C2 MANF ABHD4 ENSG00000270098 FEM1A TRIM27 MARCHF6 F2RL3 OR2H1 BAG6 VXN UBE2A
ENSG00000279243 MLLT3 SNORD54 NOL9 LINC02159 TCF24 ASAH1 ESRP1 MRPL9 NSF AC010320.3 SUV39H1 HNRNPA1L2 TEC TKTL1 RBFOX3 TAFA5 ASPDH TTC3 NRGN EMC10 COMMD6 KRTAP2-5P ERMN ENSG00000257332
ADGRV1 SIGLEC10 AC005906.2 CFAP119 RLIG1 KIF16B ABCC3 ENSG00000239263 ZNF511-PRAP1 SLC38A7 STAMBP ENSG00000253102 ZNF649 CCDC9 LINC02263 CSAD LOC124900838 STARD6 ATP5MFP1 SOX18 ENSG00000248799 OSBPL7 HIPK1-AS1 ENTPD6 AC025244.1
RNU6-826P NEO1 CCNA2 RPSAP48 LINC01258 SGO1 HTR2B RPS12P7 BCAP31 SLC6A13 RNU7-77P SSTR2 AC005225.2 AURKC NDFIP2-AS1 KCTD19 ZNF316 MARCKS ENSG00000211643 RPS19P2 AL160035.1 AF230666.1 AP001189.3 ZNF696 ARL6IP5
LINC00583 MRPL11 ARHGEF33 ENSG00000250869 NEXN-AS1 ENSG00000234008 HMGB1P17 ENSG00000235083 ENSG00000270694 USO1 SLC5A11 ENSG00000277968 CALCR PLAAT3 RPS20P28 NNMT ENSG00000264281 RPL7AP73 AC092279.1 CEP126 ENSG00000258959 RSU1P3 PFDN4P1 TMT1A CEP170
PSMB10 FER1L4 ZNF516-DT RN7SL96P SACK1H AC007923.4 RN7SL840P MARVELD3 SSBP3-AS1 MPRIP RMI2 ENSG00000242737 HMGB1P36 VRK2 AC013724.1 DNAJC27 COX19 ENSG00000236540 ENSG00000267337 GYG1 NRL ENSG00000233246 FAM240C VAC14 ZFP69B
NR3C1 TIPE1 SMIM36 SDAD1P1 AC097518.1 IMPA2 KATNBL1 HAP1 GPBP1 TSR1 CAPZA1P3 ENSG00000234204 BMP4 RNU6ATAC4P AC078846.1 MIR6769A LINC01259 LINC02501 TEAD4 MMP14 LOC105375826 AL358292.1 ZC4H2 GLYCTK ENSG00000279957
LINC01028 ENSG00000259556 AC097372.1 ENSG00000224032 ENSG00000258633 MIR1972-1 ENSG00000283402 PCDH10 CYB5B SP100 ENSG00000278938 ARL4A ENSG00000279237 GLI1 TICRR DMXL2 PSAP LINC00240 ENSG00000231699 C1orf220 ENSG00000231567 RPL10P12 EDA ENSG00000229086 CELF3
FN1 EMP3 SMASR ABCD3 ITLN2 ENSG00000258638 FLOT2 ENSG00000264630 AL512506.1 SLC35F1 ENSG00000212994 ENSG00000271495 COL9A2 LINC01281 MYO9A ENSG00000273015 BOLA3-DT PABPC1L UQCRH SMIM21 LINC00173 LZTR1 MFGE8 AC092068.2 AL008719.1
RPLP1P13 TIGD2 EEA1 EXOC3L1 THBS4-AS1 AC010997.2 ECHS1 AC103855.3 ENSG00000235280 ENSG00000258983 ENSG00000187481 LRP8 WFDC21P ENSG00000270957 AC026347.1 MESP1 OAF RFESD RHEB LOC100131041 PNRC2 MIR5188 TAS2R8 NOL10 LOC100129434
ZNF850-DT LOC124900361 AC008703.1 TMEM132A CEP97 SLC24A1 NSA2 MIR7974 ENSG00000279600 ENSG00000225126 AC090425.3 HCCAT5 EIF3F ENSG00000237637 ST7L MIR4714 ULK2 INTS1 TEX35 ENSG00000254522 GLIPR1L2 LOC124905119 AC097639.1 CASP5 TBC1D31
FAR2-AS1 ENSG00000222438 AL591212.1 MYL6B-AS1 ENSG00000279641 ENSG00000277288 AC104996.1 BEAN1 ENSG00000234685 MRPS15 IL33R ENSG00000254286 SSC4D ENSG00000259117 IMPDH1 AL109741.3 PIK3C3 CORO6 AC138956.2 MRPS28 AC004148.1 RPL35AP10 SLC9B1 FAM168A LINC01778
AC145423.2 LDHC AC246785.3 SCAT2 MIR148B SLC39A9 ENSG00000267280 LINC01641 ENSG00000271100 PCGF3-AS1 ZNF329 PPIAP84 PROSER2-AS1 MGA EHD2 COPS2 U2SURP RNU6-536P LDAH CCAT2 AC026333.3 SIPA1L1-AS1 KLHL25 SAP30-DT AC100774.1
AC016542.1 XIAPP1 GNS AP006333.1 ACP7 ENSG00000250740 AL133419.1 WWP2 UCP2 RNU6-1243P PCNX1 DPY19L1 SNX7 ENSG00000264404 LRBA-AS1 ENSG00000280734 GAK ENSG00000279504 GPR179 MYEOV MYOF MELTF-AS1 GMCL1 RNU6-1168P UBE2V1P10
BTN2A2 GNA14-AS1 SRRM5 TNF GHRLOS ENSG00000273472 ZNF175 HDGFL3 SLC17A5 ENSG00000216663 ERCC4 MTND6P3 ENSG00000270317 IFT140 LYPLA1 CCDC85B SV2B RTN4IP1P1 LBX2-AS1 LINC02168 RHBDD2 LOC105373953 ERCC6L2 VKORC1L1 ENSG00000278876
SMCP AC015908.3 AL807757.2 VWA3A UTP15 UBE2D2 SMG8 ANGPTL6 ZBTB5 MRAP METTL25 TPGS2 ENSG00000267786 HEMK2 RPL34P13 BIRC7 POLR2E LINC00459 LINC00993 AL731555.1 EVC SAFB LINC01919 ENSG00000256630 RB1
MIR6507 ENSG00000257514 PPP1R37 MIR30D COX4I1 CCDC157 GXYLT1 SNORD4B ENSG00000251967 SNAI3 WDR11 RRAGA TMEM123 ENSG00000230886 LOC124904721 INTS10 MIR1237 UBFD1 UBE4A CTDSP1 ASPG EPB41L3 RPS24P12 ENSG00000245694 KPNA6
AC078962.1 SGCD CCDC137P1 SYPL1 RNY1P8 CST5 RNU6-1043P MRPL53 C11orf40 KCNQ1 ENSG00000235609 ENSG00000263326 DYNLT4 ENSG00000276109 TRAV41 PPP1R36 ENSG00000253320 BAZ2B ENSG00000270614 PTPRQ TRMT1 RNU6-399P STT3B PRKCQ-AS1 GNE
RNU7-30P EZH1 SACK1F ENSG00000234282 ENSG00000260233 GDPD3 AC104758.2 ARHGEF7 LOC124900410 GLYR1 DNAJA1 ENSG00000267268 CTNS IMMP1L SLCO5A1-AS1 ZNF420 AP002518.2 ENSG00000279448 UBTD1 IFIH1 AC016903.1 DYNLRB2 RNASE1 TAAR7P DLX2
MRM3 FSIP1 AC130651.1 BPIFC ENSG00000229388 MIR4434 ELF2 ZNF250 APOC1P1 C8orf90 ENSG00000238231 AC105265.4 TMEM156 CD81 ENSG00000228721 ENSG00000231856 RNA5SP31 NCAM1 IGFBPL1 PCF11 ENSG00000227790 PRRX1 CNOT2 RECQL LAMTOR4
ACAP2 ENSG00000234418 FCRL2 NRSN2 FLRT3 CLDN11 RPL32P32 GPR61 BARHL2 LEF1 CRTC2 MAGEB2 AL109976.1 AC016257.1 SLC8A3 MTCO3P35 NUDT7 PDYN C6 ZNF518B AL354979.1 RNA5SP282 KRT6A SIGLEC17P LINC03015
AC069209.1 NUP214 LOC101927687 CPVL LOC100887072 PUM1 CCDC188 ENSG00000267980 RBM38 TADA3 KIF18B DAB2IP C19orf67 CYP20A1 ENSG00000213606 ISOC2 GRAMD4 AC012615.5 MIR3193 GNG8 FAR1 MCM2 AL137802.2 AP003064.2 ENSG00000220157
ENSG00000176761 AC112220.2 RNA5SP110 TAX1BP1-AS1 ZNF816 PLET1 ESPNL PIMREG RN7SL25P AC104662.2 UGT3A2 RNA5SP207 LINC01726 IL12A HEATR9 RPL11 ENSG00000229013 PLAAT5 AL136982.2 ENSG00000235339 RNU6-682P ENKUR ZRANB2-DT PRKD3-DT AC233266.2
SNORD5 BTBD10P1 ZNF415 ENSG00000218198 WASHC4 RN7SL473P PGK1 LOC105372295 ENSG00000282742 LOC101929473 IRX5 ETV3 TRPM1 ENSG00000277705 MORN5 MOSPD3 ENSG00000255300 SYNDIG1L ENSG00000279001 RNF19B OSMR INTS6 RNF169 AL354811.1 PRKAB2
ABCA9 RXRG COG4 VAV1 AC010731.2 RNU6-1069P EMSY-DT LINC03122 LINC00628 GJA9 ALG2 AC006449.2 LTBP1 RPL26P32 ENSG00000267333 RHOBTB1 SSX20P RNU6-1051P PHF13 RPS2P40 LAMTOR5-AS1 ENSG00000229122 PSME2P2 AC242426.2 ENSG00000253865
LINC01003 INTS6L-AS1 ENSG00000259319 FRG2KP THOC5 TRAJ6 HS3ST3B1 TAAR3P OR10AA1P KRT6C CRACR2B NBPF25P AF131215.2 AC067969.2 MIR3926-2 AL359636.1 AC113189.3 AC005920.4 RSRC1 ARHGAP8 TBC1D2 ELMOD1 GTPBP6 ENSG00000258650 BARX1
LINC02518 AL162386.2 LINC00254 ENSG00000251685 RPS15P8 ENSG00000276771 CMTM5 FMC1 ENSG00000233124 ENSG00000275688 AC068987.1 ARMS2 ENSG00000237956 PPIAP39 OPRM1 PPM1K-DT PRECSIT LIMK2 UMOD CHST10 ARHGAP29 FADS3 PAX3 ACSM3 HBG2
ENSG00000272086 AL031848.1 PBX4 CAMK2B TTC23L-AS1 FCF1P3 MAP2 PRPF3 ENSG00000242552 ENSG00000228007 ENSG00000266708 PSME4 FLI1 NUTF2P6 SNORA24 ZIM2 HLA-F-AS1 DIP2A LINC03017 ENSG00000236777 ENSG00000151067 AC024075.3 MYLK SEC24D LOC107986494
GSTP1 AC018521.2 SELENOOLP TRPC6P10 AMER2 ENSG00000168852 FAM131C2P CLOCK ENSG00000272772 ENSG00000259430 LOC100420680 ENSG00000279183 ENSG00000240790 LOC643381 BUB3 SACS AC055764.2 TMEM168 ENSG00000255144 ITPRIP GNA12 MSI2 MIR181D PARD6G-AS1 VSTM1
MIR210HG AC100861.2 TMUB1 ARL15 OR7E106P ENSG00000272661 CCNP ENSG00000259738 ARNT ZNF335 PTTG1IP ATP7B EPHX1 BMPR2 CCDC146 PRKCI TAS2R41 AL160408.2 SNORA36C CCN1 SMARCD2 STX19 AC007938.2 STX7 PCDHB5
GAS6 AC103691.2 ENSG00000279030 BABAM2 RMND1 MARCHF3 TMEM92 AP001157.1 RNU4-29P PTPRO AFF4-DT PIGUP1 ENSG00000260576 ADGRE1 ENSG00000221184 HARS1 LOC100506274 CSH2 TNFRSF25 CYTH1 LOC107985380 ENSG00000224086 ENSG00000253695 PABPC5-AS1 ZKSCAN7
RPL17P30 WDR25 ENSG00000283251 ENSG00000258782 ENSG00000197445 PLCG1-AS1 AC012640.3 HLA-G ECE2 TKT CCDC167 LPIN2 ANGPTL8 ENSG00000201882 BRSK2 MIR4659B TRAPPC11 GUSB JUP MIRLET7F1 ENSG00000237092 JAK3 CAP2 TNFRSF10D IFT172
RABL2B PDGFRB ENSG00000261970 PAX8-AS1 SSR3 APCDD1L BCDIN3D-AS1 ANXA9 INGX RNU6-1116P ENSG00000276521 ZDHHC24 NAT9 AL592431.1 SINHCAF TRDJ1 ENSG00000228750 CXXC5 CDHR3 YME1L1 AC011120.1 FKBP3 RAD17 LINC00852 CC2D2B
RN7SL197P AKT2 MIR6070 ENSG00000280987 LOC124903931 TSC22D3 NEK2 ENSG00000180581 LOC339666 OR9Q2 PIWIL3 ZBED5 LOC124900360 FAM240B AP001267.1 H1-3 LPCAT3 ENSG00000233483 APTX ENSG00000198788 MIR548P CLDN2 AC004542.1 ELP3 ENSG00000276105
PCTP SUPT16HP1 ENSG00000274836 MED15P3 RNA5SP507 ZBTB1 EFNA4 LOC124904580 MAGOHB RETSAT ENSG00000204011 ZZZ3 LOC100289091 FAM167A ARIH1 BCLAF1 LOC100421173 ENSG00000269307 FCHO1 LUCAT1 AP001269.4 RHOBTB2 ENSG00000255552 RNU6-910P TSPAN10
SYNCRIP STX17 AC062004.1 CCAR1 ENSG00000235997 CRLF1 AP003174.1 TRAJ58 ASXL2 NSMCE1-DT AMACR LAMC2 OR4A7P ISY1 OR51E1 BTBD7 CYB5R5 PLCD1 KRTAP16-1 AGBL1 EXOSC8P1 NLGN1-AS1 CYRIB TMEM167B HCG18
ENSG00000267519 HSPB8-AS1 ENSG00000224908 IPO9-AS1 VPS41 ENSG00000145391 SMOX TGFBR3L AKR1C6P RNU6-728P PRLHR AC004542.2 INTS8 ENSG00000228044 MATCAP1 MIR199A1 ENSG00000234062 ZHX1-C8orf76 TAF11 ARHGAP31 PHF1 SASH1 ENSG00000256825 LEMD1-DT LINC01524
TRAIP TIGD5 UROS CDK5RAP2 ENSG00000271980 DCXR-DT KRT8P28 LOC112268136 TMEM238L BTBD1 COQ6 CPLX2 ENSG00000225302 PITPNM2 MUL1 LOC102724877 BNIP5 SLC11A2 ENSG00000257327 ENDOV SRD5A3 AC020915.1 ENSG00000261863 TNFSF9 MIR3922
AC004973.1 OGG1 SMIM30 AC026785.2 AC022509.3 MSMP DDX27 OR52W1 COX6CP14 TRAV8-2 UBE4B ENSG00000280106 ELAVL3 RHOT1 FOXJ3 SLC22A17 ENSG00000228589 EFTUD2 TBC1D29P DLAT ERO1A LRPAP1 MTMR14 ENSG00000253086 ENPP2
EYS CIAO2A AC008622.2 UPF3A AL352979.2 LNCEGFL7OS CASS4 PRDX3P3 RNU6-745P HIPK1 NCBP3 ECI1-AS1 RNU6-298P MED21 BNIPL CDR2 CCDC144A NOL3 ENSG00000273299 EEF1DP8 JPX ENSG00000248591 HIVEP2 IRF1 IL17RC
ATP5MFP2 ENSG00000261235 AD000671.3 RTN4RL1 RASA2-IT1 PARM1 EEF1D ZNF232-AS1 AC243965.2 LMTK2 MIR4513 AC116609.2 RN7SL411P LRBA RNU6-67P ZBTB20-AS3 NUDT2 AJ003147.1 ENSG00000259846 ENSG00000233118 ATG16L2 STK10 KLC2 AC242426.3 CASKIN2
PRMT5 MAEL PRRC2B SLC9B2 MORF4L1 TLR1 ENSG00000279368 RPS21P7 SFT2D3 AC011495.2 ADAP1 KLHL36 AC073050.1 ENSG00000249407 CAPSL CST6 AL133260.2 HMGCR OR9H1 ENSG00000250508 RBM33-DT ENSG00000254342 TRBV11-2 ACTL7A ENSG00000258881
ENSG00000277576 RPL7P44 TEKT3 ENSG00000250316 RNASE10 HSPD1 VMA22 AWAT1 ZNF271P RNU7-200P MIR4717 ENSG00000233044 HMBOX1 ENSG00000223470 ADGRD1 KPNB1P1 CNBD2 ZNF224 MRPS21 MT-CO2 SSBP3 ING3 MSMO1 ENSG00000237892 KCNRG
PPP1R13B EPYC FTX ENSG00000231533 MINK1 ENSG00000242244 GRAMD2B ENSG00000215177 RS1 RNF185 AC006116.9 C4orf36 RNU6-203P FANCE AC093821.1 TRIM40 SLC5A10 ENSG00000131152 KCNK10 DMPK AC105935.1 LINC00452 LOC124906892 CRACDL RPL7P33
AC002128.2 NUP50-DT ENSG00000265316 ENSG00000241456 ENSG00000227785 ENSG00000278029 JMJD7 ENSG00000231136 MTND2P12 CNMD C12orf75 CAMKV MATN2 MOXD1 LOC105374328 RPL34P28 TAB2-AS1 OGFR EIF2D CD101-AS1 MCMDC2 POLD1 EDN1 OAS1 DPEP3
AC011462.3 TRIM56 MIR31 SORCS1 ENSG00000278965 OR1A1 ENSG00000259144 ENSG00000279951 ENSG00000229931 SLC67A1-AS LINC03051 MIR449C AC022182.1 ZNF747-DT RNU1-1 ENSG00000262879 AC013356.3 ZEB2-AS1 LINC01585 AC090220.1 AP005057.1 TANK APOBEC2 RTF2 VKORC1
ENSG00000270332 AC006305.1 AC009486.1 AC091965.1 TBX20 RTP2 MEF2A MIR7973-1 THSD4 NFIB SGPP2 CEBPB-AS1 MYPOP SNRNP27 AL354977.2 MCM6 LNCOC1 LINC01013 AC068790.7 AC025754.1 ERCC2 PDLIM3 CNOT12 FRAT2 SIRPA
AP005131.7 PLS3-AS1 EML3 ADNP2 ENSG00000213228 TFPI2 BCKDK LENEP NDNF SPIN1 RNA5SP111 ACTG1P25 ENSG00000239978 GOT1-DT ENSG00000250027 FAM216A CENPI ENSG00000205018 LINC00964 PPP1R15B MPHOSPH9 KCNJ16 CTSZ SLC25A37 SPACDR
CELF5 ENSG00000229918 H2BC6 FABP4 HNRNPUL2 HPRT1 PON1 LOC730668 PCNX4-DT ENSG00000269547 ELAVL4 TMEM82 THBS3 AC087045.2 ZFC3H1 TRIP13 AC011481.1 CIRSR LINC00472 ESPN SPNS3 AC010776.2 SNRPA TRAJ29 SCIN
LINC02925 SLC40A1 ENSG00000219163 TCIM AC090970.1 LINC01526 KLHDC8A DUSP8 ATP6V1E2 PACRG-AS3 ENSG00000267340 SGSM2 TRIM22 EIF2AK3 MIR4671 RNU6-853P DCAF5 AC021422.1 ENSG00000257808 AL158152.2 VTRNA2-1 ERAP1 AL500522.1 LOC127814295 RPL21P120
ENSG00000248139 RELL2 IL21R TRAF3 CAPNS1 MIXL1 ENSG00000258826 AP002433.1 CMTM2 MFSD2B MAP3K4-AS1 ATP11B BUB1 IFI44 AC005972.1 GORAB-AS1 TFAP2E TK1 SLC41A2 BRD3OS DLEC1 NUP153 AMN1-AS1 RN7SL147P ENSG00000236861
SEMA6D ENSG00000214796 ITPR3 TRNP1 ZBED4 KRT15 LOC124906346 ENSG00000216710 CYTH1P1 LOC124900237 AC015712.7 RAB11FIP1 MIR4676 UQCRC2P1 KCNC4 LINC01252 FH RN7SL432P AL008638.5 SRSF3 KIAA2013P1 TIMM10 ZNF622P1 PRF1 SEMA6A-AS1
VDAC1 ATP8B5P ARF4 LINC00662 RHPN1-AS1 HEXIM1 LOC101926907 EEF1G ZNF561 ITGB7 SNHG26 BID LINC01776 STX18 XPA RBBP5 RNU6-244P TACO1 MIR2681 ENSG00000230415 ENSG00000267775 RNU6-993P LINC02762 C1orf210 RNU6-225P
ENSG00000258955 LSM5 LINC02659 ENSG00000269549 DPPA3 IFT70B LNX1-AS2 TOMM6 SLC4A8 ENSG00000279829 MTND3P24 EML5 ENSG00000228928 VANGL2 ENSG00000280158 LINC00507 ENSG00000256371 ENSG00000275674 MAD1L1 ZFAND4 LOC105376174 ARHGEF6 MARS2 ZNF487 MIR548C
ATP6V1FP2 GGNBP2 ENSG00000260101 IL18R1 CD163 ENSG00000278400 AC005779.2 ENSG00000222386 LHX6 AC005342.2 NPIPB8 ENSG00000241211 N4BP2L1 MTND1P32 AC011472.3 AP001350.1 KRTDAP ENSG00000259826 RNU6-92P AC100843.1 TMEM150B AL050327.1 ACTA2-AS1 ENSG00000230216 RPL6P19
NUDT9 GET1 DPYD-AS1 LZTS2 MAL2-AS1 RNU4-74P CHID1 ABCB1 AC010768.2 DNAJA4 LOC124901122 ENSG00000275115 CAB39 RPGR RYR2 UBXN2A ZNF517 ZNF662 ENSG00000270714 ZNF362 MRGPRX11P YWHAZ DNAH17 MUC17 APOBEC3C
SLC4A7 SHPRH PGLS ENSG00000260806 BAIAP3 ENSG00000205625 AL161729.1

Factor: PPARG (peroxisome proliferator activated receptor gamma)
